Set: reactive
Species: Homo sapiens
Database: Harmonizome dataset GeneRIF Biological Term Annotations
Set type: biological term
Association: gene-biological term associations from literature-supported statements describing functions of genes
Measurement: association by literature curation

Genes (652):
ABCA1, ABCB1, ABCC1, ABCC2, ABCC3, ACE, ACHE, ACLY, ADA, ADAM10, ADAM17, ADAM8, ADAM9, ADAMTS13, AGER, AGT, AGTR1, AHR, AHSP, AIFM1, AKR1B1, AKR1B15, AKR1C2, AKT1, ALB,
ALDH2, AMBP, ANGPTL4, ANPEP, ANXA1, AP2M1, APAF1, APEX1, APOA1, APOE, APP, AQP1, AQP2, AQP4, AR, AREG, ARNT, ARSB, ATF3, ATG4D, ATM, ATP1A1, ATP2A2, ATP2B4, ATP4B,
ATP5IF1, BARD1, BAX, BCL2, BCL2L1, BCL2L11, BCL2L2, BCR, BDNF, BECN1, BIRC5, BIRC7, BMI1, BRCA1, BRCA2, BTG2, BUB1B, C1QTNF3, C3, CACNA1C, CALB2, CALCA, CAMK2D, CAPN1, CASP1,
CASP12, CASP2, CASP3, CASP9, CAT, CAV1, CBFA2T3, CCL17, CCL2, CCL21, CCL22, CCL8, CCN6, CCND1, CCR5, CD160, CD163, CD209, CD274, CD36, CD40, CD44, CD47, CD7, CDC42,
CDH1, CDKN1A, CDKN1B, CDKN2A, CEBPD, CFTR, CHEK2, CHRNA7, CHUK, CKMT1A, CLEC7A, CLIC1, CLU, CMA1, CNR1, CNR2, COL18A1, COL1A1, CRP, CST3, CTSB, CTSD, CTSS, CX3CL1, CX3CR1,
CXCL10, CXCL12, CXCL13, CXCL5, CXCL8, CXCR3, CYBA, CYBB, CYGB, CYLD, CYP11A1, CYP17A1, CYP19A1, CYP1A1, CYP2C8, CYP2E1, DAB2, DAOA, DDAH1, DDIT3, DDOST, DEDD, DES, DHODH, DHRS4,
DKK3, DLD, DLK1, DPYSL2, DRAM1, DSG2, DUOX1, DUOX2, DUSP6, E2F1, EDN1, EGFR, EGLN2, EIF4EBP1, ELANE, ENG, EP400, EPHX1, EPO, ESR1, ETS1, F13A1, F2, F2RL1, FABP2,
FABP4, FADD, FASLG, FCGR2A, FCGR2B, FCGR3A, FCRL4, FDX1, FDXR, FGF1, FGF2, FGFR1, FGG, FHIT, FIS1, FOS, FOXA3, FOXM1, FOXO1, FOXO3, FOXO4, FTH1, FTL, FTMT, FTO,
FXN, G6PC2, G6PD, GAD2, GFAP, GFER, GGT1, GHR, GLP1R, GLRX, GLRX3, GLS2, GLUD1, GMFB, GMNN, GNB3, GNL3, GP6, GPX1, GPX3, GRM5, GSTA1, GSTM1, GZMH, H2AX,
HAMP, HAS3, HBA1, HBEGF, HDAC10, HDGFL3, HGF, HIF1A, HIF1AN, HLA-A, HLA-B, HLA-DRB1, HMGA1, HMGA2, HMGB1, HMMR, HMOX1, HOXD13, HRAS, HRH2, HRH4, HSF1, HSP90AA1, HSPA1A, HSPA4,
HSPB2, HTRA2, HVCN1, ICAM1, ICAM3, ID3, IDH1, IDO1, IER3, IFNB1, IFNG, IGF1, IGF2BP3, IL10, IL13, IL17A, IL18, IL18R1, IL19, IL1A, IL1B, IL2, IL21, IL4, IL4R,
IL6, INS, IQGAP1, IRF3, IRF7, ITGA2, ITGA2B, ITGB1, ITGB2, ITGB3, ITPR3, JAK2, JUN, JUND, KAT5, KCNA5, KCNH2, KCNIP3, KCNJ12, KCNMA1, KDR, KEAP1, KL, KLF6, KLRK1,
KNG1, KRAS, KRT5, KRT6A, KRT6B, LAMA1, LAMC1, LCN2, LDHA, LGALS3, LGALS7, LIPE, LOX, LPIN1, LPO, LTB4R2, LTBP1, LUM, MAD1L1, MAOA, MAP2, MAP2K2, MAP2K4, MAP3K11, MAP3K5,
MAPK1, MAPK14, MAPK3, MAPK7, MAPK8, MAPK8IP1, MAPRE1, MAPT, MAVS, MAZ, MBL2, MCAM, MCM7, MET, MICB, MIF, MIR17, MIR205, MIR21, MIR210, MIR27B, MITF, MKI67, MME, MMP1,
MMP13, MMP14, MMP2, MMP9, MPO, MPST, MPV17, MS4A8, MSR1, MSRA, MSRB1, MSRB2, MST1R, MT-ATP6, MT-CO1, MT-TL2, MT1X, MT2A, MT3, MTAP, MTFR1, MTOR, MTRFR, MUC1, MUC4,
MUC5AC, MUC6, MYC, MYH9, NAMPT, NAPRT, NCAM1, NCF1, NCF1B, NCF2, NCF4, NEFL, NES, NEWENTRY, NFAT5, NFE2L2, NFKB1, NFKBIA, NGB, NLRP3, NLRX1, NME2, NOD2, NOS2, NOS3,
NOTCH1, NOX1, NOX3, NOX4, NOX5, NOXA1, NPPA, NPPB, NPTX1, NPY1R, NQO1, NR4A1, NRF1, NSFL1C, NTRK2, NUDT1, NUP98, OGG1, OLR1, OPRM1, ORAI1, ORAI3, OXR1, P2RX2, P2RX4,
P2RX7, P2RY12, PALB2, PANX1, PARK7, PARP1, PAX6, PDCD1, PDCD4, PDE4D, PDGFB, PDGFRA, PDHX, PDIA3, PDK2, PDZK1IP1, PECAM1, PHB1, PIAS4, PIGF, PIK3CA, PIK3CG, PIN1, PINK1, PIP5K1C,
PKD2, PLA2G2A, PLA2G4A, PLA2G6, PLAT, PLAU, PLAUR, PLCG2, PLD1, PLD2, PLK3, PMEL, POLDIP2, PON1, POR, POU2F1, PPARG, PPARGC1A, PPIA, PRDX1, PRDX6, PRKAA1, PRKAB1, PRKACA, PRKCA,
PRKCB, PRKCD, PRKCQ, PRKCZ, PRKD1, PROM1, PRRX2, PSEN1, PSEN2, PSMD10, PTEN, PTGDS, PTGS2, PTK2B, PTPN1, PTPN2, PTPN22, RAC1, RAC2, RAC3, RAD51, RALA, RAN, REL, RELA,
RGN, RHOA, RIPK1, RLBP1, ROBO2, ROMO1, RORA, RRM1, RUNX1, RUNX1T1, S100A8, S100A9, S100B, S1PR1, S1PR3, SAA1, SBDS, SCN2A, SCN5A, SCNN1A, SCNN1B, SCNN1G, SDHB, SECISBP2, SELENOP,
SELENOS, SELP, SENP3, SERPINA1, SERPINA4, SERPINB1, SERPINB3, SERPINB5, SERPINB7, SERPINC1, SERPIND1, SERPINE1, SERPINF1, SERPINF2, SERPINI1, SESN2, SFN, SFTPA1, SFTPD, SH3PXD2B, SHC1, SIGLEC8, SIRT3, SLC11A1, SLC16A1,
SLC16A4, SLC22A12, SLC25A27, SLC25A4, SLC2A1, SLC5A2, SLC6A2, SLC6A4, SMOX, SMPD1, SNCA, SNCG, SOD1, SOD2, SOD3, SPARC, SPINK7, SPP1, SPRED1, SPRED2, SPRY2, SRC, STAT3, STAT5A, STAT5B,
STIM1, STING1, STK11, STK17A, SUMO1, SUMO2, SUMO3, SYK, SYNM, TAGLN, TAGLN2, TARDBP, TBXA2R, TERT, TFPI2, TGFB1, TGFB1I1, TGFB3, TGFBR2, TGM2, THBS1, TIGAR, TIMP2, TIMP3, TLR2,
TLR3, TLR4, TLR7, TLR8, TLR9, TNC, TNF, TNFRSF10B, TNFRSF11B, TNFRSF8, TNFRSF9, TNFSF10, TNFSF11, TNFSF13B, TNPO1, TOP2A, TP53, TP73, TRAP1, TRB, TRPA1, TRPV4, TSPO, TTC19, TWNK,
TXN, TXN2, TXNIP, TXNRD1, UBE2G2, UBE2I, UBIAD1, UCN, UCP2, UCP3, UGT2B7, UQCRB, USP10, USP28, VAV1, VCAM1, VEGFA, VHL, VNN2, VWF, WDR83, WNT1, WT1, WWOX, XDH,
XIAP, ZNF143
